Relations of Homo sapiens PURA in curated interaction databases, through Pathway Commons

PURA interacts with ABI1 (BioGRID) [PMID 35831314]; ABT1 (BioGRID) [PMID 33961781]; ACTN1 (BioGRID) [PMID 35831314]; ADAP1 (HPRD) [PMID 12565890]; ADARB1 (BioGRID) [PMID 33961781]; AGO2 (BioGRID) [PMID 25681748]; AHCY (IntAct) [PMID 28877994]; ARFGEF1 (BioGRID) [PMID 35831314]; ARIH2 (BioGRID) [PMID 31253590]; ATG16L1 (BioGRID) [PMID 30196744]; BMI1 (IntAct/BioGRID) [PMID 24457600, 34316702]; BRD7 (BioGRID) [PMID 30940648]; CAND1 (IntAct/BioGRID) [PMID 21145461]; CCAR2 (BioGRID) [PMID 35831314]; CCNT1 (BioGRID/HPRD) [PMID 11730934]; CDK5 (HPRD) [PMID 12972605]; CFTR (IntAct) [PMID 31324722, 36012204]; CGAS (BioGRID) [PMID 30471916]; CLTC (BioGRID) [PMID 35831314]; CNBP (IntAct/BioGRID) [PMID 17353931]; CPEB1 (IntAct/BioGRID) [PMID 35140242]; CSK (BioGRID) [PMID 36736316]; CTCF (IntAct/BioGRID) [PMID 34591612]; CTTN (IntAct) [PMID 28877994]; CUL1 (IntAct/BioGRID) [PMID 21145461].
PURA interacts with CUL3 (IntAct/BioGRID) [PMID 21145461]; CUL4A (BioGRID) [PMID 32235678]; CYFIP2 (BioGRID) [PMID 35831314]; DDRGK1 (BioGRID) [PMID 32807901]; DDX21 (BioGRID) [PMID 33961781]; DDX23 (BioGRID) [PMID 22939629]; DGCR8 (BioGRID) [PMID 33961781]; DOT1L (BioGRID) [PMID 35850772]; DYRK2 (IntAct/BioGRID) [PMID 32707033]; E2F1 (BioGRID/HPRD) [PMID 10597240, 15517862]; EIF2AK2 (IntAct/BioGRID) [PMID 21903422, 32707033]; EIF4G1 (BioGRID) [PMID 35831314]; EP300 (BioGRID) [PMID 33742100]; ESR1 (IntAct/BioGRID) [PMID 31527615, 33731348]; ESR2 (IntAct) [PMID 21182203]; FAM120A (BioGRID) [PMID 33961781]; FBXW7 (BioGRID) [PMID 33658012]; FGF8 (BioGRID) [PMID 33961781]; FGFBP1 (BioGRID) [PMID 33961781]; FHIP2A (BioGRID) [PMID 35831314]; FLT1 (IntAct/BioGRID) [PMID 35384245]; FLT4 (IntAct/BioGRID) [PMID 35384245]; FMR1 (HPRD) [PMID 12147688]; FZR1 (BioGRID) [PMID 33306668]; G3BP1 (BioGRID) [PMID 26777405].
PURA interacts with GABARAPL2 (IntAct) [PMID 20562859]; H1-1 (BioGRID) [PMID 33961781]; H1-2 (BioGRID) [PMID 33961781]; H1-3 (BioGRID) [PMID 33961781]; H1-4 (IntAct/BioGRID) [PMID 28514442, 33961781]; H1-5 (BioGRID) [PMID 33961781]; H2AB2 (BioGRID) [PMID 33961781]; H2AB3 (BioGRID) [PMID 33961781]; H2AC11 (BioGRID) [PMID 33961781]; H2AC13 (BioGRID) [PMID 33961781]; H2AC15 (BioGRID) [PMID 33961781]; H2AC16 (BioGRID) [PMID 33961781]; H2AC17 (BioGRID) [PMID 33961781]; H2AC20 (BioGRID) [PMID 33961781]; H2AC4 (BioGRID) [PMID 27248496]; H2AC8 (BioGRID) [PMID 27248496]; H2BC3 (BioGRID) [PMID 27248496]; H4C1 (BioGRID) [PMID 27248496]; H4C11 (BioGRID) [PMID 27248496]; H4C12 (BioGRID) [PMID 27248496]; H4C13 (BioGRID) [PMID 27248496]; H4C14 (BioGRID) [PMID 27248496]; H4C15 (BioGRID) [PMID 27248496]; H4C16 (BioGRID) [PMID 27248496]; H4C2 (BioGRID) [PMID 27248496].
PURA interacts with H4C3 (BioGRID) [PMID 27248496]; H4C4 (BioGRID) [PMID 27248496]; H4C5 (BioGRID) [PMID 27248496]; H4C6 (BioGRID) [PMID 27248496]; H4C8 (BioGRID) [PMID 27248496]; H4C9 (BioGRID) [PMID 27248496]; HABP4 (BioGRID) [PMID 28695742]; HDLBP (BioGRID) [PMID 36244648]; HNRNPA1 (BioGRID) [PMID 17643375]; HNRNPL (BioGRID) [PMID 28611215]; HRAS (BioGRID) [PMID 30442762]; HSPH1 (BioGRID) [PMID 35831314]; ICAM1 (BioGRID) [PMID 23463506]; IFI16 (BioGRID) [PMID 31665637]; IGSF8 (BioGRID) [PMID 23463506]; IL7R (BioGRID) [PMID 23151878]; IPO9 (BioGRID) [PMID 35831314]; JUN (IntAct) [PMID 25609649]; KIF23 (BioGRID) [PMID 31586073]; KRR1 (BioGRID) [PMID 33961781]; LARP1 (BioGRID) [PMID 35831314]; LARP7 (BioGRID) [PMID 29845934, 33961781]; LIMA1 (BioGRID) [PMID 35831314]; LIN28A (IntAct/BioGRID) [PMID 24778252, 33961781, 34816099]; LIN28B (BioGRID) [PMID 24778252, 33961781].
PURA interacts with LLPH (BioGRID) [PMID 33961781]; LRBA (BioGRID) [PMID 35831314]; LYAR (BioGRID) [PMID 33961781]; MAD2L2 (BioGRID) [PMID 30154076]; MAFB (BioGRID) [PMID 31822558]; MAGEB2 (BioGRID) [PMID 33961781]; MALAT1 (BioGRID) [PMID 28973437]; MAP1LC3A (IntAct) [PMID 20562859]; MAPT (IntAct) [PMID 32812023, 35063084]; MAST1 (IntAct/BioGRID) [PMID 32707033]; MCM3 (BioGRID) [PMID 35831314]; MEN1 (BioGRID) [PMID 35850772]; MEPCE (BioGRID) [PMID 17643375, 29845934]; MIR1-1 (BioGRID) [PMID 28431233]; MIR106B (BioGRID) [PMID 28431233]; MIR122 (BioGRID) [PMID 28431233]; MIR128-1 (BioGRID) [PMID 28431233]; MIR128-2 (BioGRID) [PMID 28431233]; MIR140 (BioGRID) [PMID 28431233]; MIR143 (BioGRID) [PMID 28431233]; MIR155 (BioGRID) [PMID 28431233]; MIR15B (BioGRID) [PMID 28431233]; MIR16-2 (BioGRID) [PMID 28431233]; MIR17 (BioGRID) [PMID 28431233]; MIR18B (BioGRID) [PMID 28431233].
PURA interacts with MIR199A1 (BioGRID) [PMID 28431233]; MIR19A (BioGRID) [PMID 28431233]; MIR19B1 (BioGRID) [PMID 28431233]; MIR19B2 (BioGRID) [PMID 28431233]; MIR200C (BioGRID) [PMID 28431233]; MIR205 (BioGRID) [PMID 28431233]; MIR20B (BioGRID) [PMID 28431233]; MIR21 (BioGRID) [PMID 28431233]; MIR221 (BioGRID) [PMID 28431233]; MIR222 (BioGRID) [PMID 28431233]; MIR25 (BioGRID) [PMID 28431233]; MIR29B1 (BioGRID) [PMID 28431233]; MIR29C (BioGRID) [PMID 28431233]; MIR31 (BioGRID) [PMID 28431233]; MIR34A (BioGRID) [PMID 28431233]; MIR34B (BioGRID) [PMID 28431233]; MIR34C (BioGRID) [PMID 28431233]; MIR363 (BioGRID) [PMID 28431233]; MIR429 (BioGRID) [PMID 28431233]; MIR7-2 (BioGRID) [PMID 28431233]; MIR9-2 (BioGRID) [PMID 28431233]; MIR92A2 (BioGRID) [PMID 28431233]; MIR93 (BioGRID) [PMID 28431233]; MIRLET7A1 (BioGRID) [PMID 28431233]; MIRLET7A3 (BioGRID) [PMID 28431233].
PURA interacts with MIRLET7B (BioGRID) [PMID 28431233]; MIRLET7C (BioGRID) [PMID 28431233]; MIRLET7D (BioGRID) [PMID 28431233]; MIRLET7E (BioGRID) [PMID 28431233]; MIRLET7F1 (BioGRID) [PMID 28431233]; MIRLET7F2 (BioGRID) [PMID 28431233]; MIRLET7G (BioGRID) [PMID 28431233]; MIRLET7I (BioGRID) [PMID 28431233]; MKI67 (IntAct/BioGRID) [PMID 26949251]; MKRN1 (BioGRID) [PMID 31640799]; MTDH (IntAct/BioGRID) [PMID 34591612]; MYBBP1A (BioGRID) [PMID 33961781]; MYC (BioGRID) [PMID 35013218]; MYCN (BioGRID) [PMID 35013218]; MYL12A (BioGRID) [PMID 35831314]; MYO5A (HPRD) [PMID 12147688]; NAPA (IntAct) [PMID 28877994]; NAPG (IntAct) [PMID 28877994]; NCKAP1 (BioGRID) [PMID 35831314]; NEIL1 (BioGRID) [PMID 33961781]; NHP2 (BioGRID) [PMID 24981860]; NRBP1 (BioGRID) [PMID 35831314]; NTRK1 (BioGRID) [PMID 25921289]; OASL (IntAct/BioGRID) [PMID 30833792]; OGT (BioGRID) [PMID 32994395].
PURA interacts with OTUD6B (BioGRID) [PMID 36059274]; P2RY6 (IntAct/BioGRID) [PMID 30833792]; PDCD4 (BioGRID) [PMID 35831314]; PHGDH (IntAct) [PMID 28877994]; PLEKHA4 (BioGRID) [PMID 31091453]; PLEKHA7 (IntAct) [PMID 28877994]; PLK3 (IntAct/BioGRID) [PMID 32707033]; POLA1 (BioGRID) [PMID 22939629]; POLA2 (BioGRID) [PMID 35831314]; POU5F1 (BioGRID) [PMID 21151833]; PPFIA1 (BioGRID) [PMID 35831314]; PPP1CA (IntAct) [PMID 25593058]; PPP1CB (BioGRID) [PMID 35831314]; PRKN (BioGRID) [PMID 35509820]; PRKRA (BioGRID) [PMID 33961781]; PRMT1 (BioGRID) [PMID 34728620]; PRNP (BioGRID) [PMID 36543142]; PRR11 (BioGRID) [PMID 26186194]; PRR3 (BioGRID) [PMID 33961781]; PSKH1 (IntAct/BioGRID) [PMID 32707033]; PSMC1 (BioGRID) [PMID 35831314]; PSMD11 (BioGRID) [PMID 35831314]; PTEN (BioGRID) [PMID 31685992]; PTK2 (IntAct/BioGRID) [PMID 32707033]; PURB (BioGRID/HPRD) [PMID 10318844, 22939629, 35831314].
PURA interacts with PURG (BioGRID) [PMID 33961781]; RAB11A (IntAct/BioGRID) [PMID 29568061]; RAF1 (BioGRID) [PMID 16364241, 36244648]; RB1 (IntAct/BioGRID/HPRD) [PMID 7592647]; RBM19 (BioGRID) [PMID 33961781]; RBM39 (BioGRID) [PMID 28302793]; RBMS2 (BioGRID) [PMID 33961781]; RC3H1 (BioGRID) [PMID 30209976]; RC3H2 (BioGRID) [PMID 30209976]; REXO4 (BioGRID) [PMID 33961781]; RFC2 (BioGRID) [PMID 22939629]; RFC3 (BioGRID) [PMID 22939629]; RIOK1 (BioGRID) [PMID 21081503]; RNF151 (BioGRID) [PMID 33961781]; RNF43 (BioGRID) [PMID 35676246]; RNH1 (BioGRID) [PMID 35831314]; RPAP3 (BioGRID) [PMID 35831314]; RPL13 (BioGRID) [PMID 33961781]; RPL13A (BioGRID) [PMID 33961781]; RPL14 (BioGRID) [PMID 33961781]; RPL15 (BioGRID) [PMID 33961781]; RPL17 (BioGRID) [PMID 33961781]; RPL19 (BioGRID) [PMID 33961781]; RPL23A (BioGRID) [PMID 33961781]; RPL23AP32 (BioGRID) [PMID 33961781].
PURA interacts with RPL3 (BioGRID) [PMID 33961781]; RPL31 (BioGRID) [PMID 33961781]; RPL35 (BioGRID) [PMID 33961781]; RPL4 (BioGRID) [PMID 33961781]; RPLP0 (BioGRID) [PMID 33961781]; RPN1 (IntAct) [PMID 28877994]; RPRD1B (IntAct) [PMID 28877994]; RPS10 (BioGRID) [PMID 33961781, 35831314]; RPS19 (BioGRID) [PMID 33961781]; RPS3 (BioGRID) [PMID 33961781]; RPS6 (BioGRID) [PMID 33961781]; RPS8 (BioGRID) [PMID 26186194, 33961781]; RPSA (IntAct/BioGRID) [PMID 28877994, 33961781]; RPSA2 (BioGRID) [PMID 33961781]; RRBP1 (IntAct) [PMID 28877994]; RRP9 (BioGRID) [PMID 33961781]; RRS1 (IntAct/BioGRID) [PMID 28514442, 33961781]; RSL1D1 (BioGRID) [PMID 33961781]; RSPO2 (BIND) [PMID 10082537]; RSPRY1 (IntAct) [PMID 28877994]; SAFB (IntAct) [PMID 28877994]; SCYL2 (IntAct/BioGRID) [PMID 32707033]; SCYL3 (IntAct/BioGRID) [PMID 32707033]; SDC4 (IntAct) [PMID 28877994]; SEC13 (IntAct) [PMID 28877994].
PURA interacts with SEC23A (IntAct) [PMID 28877994]; SEC23B (IntAct) [PMID 28877994]; SEC24C (IntAct) [PMID 28877994]; SEH1L (IntAct) [PMID 28877994]; SEMA7A (IntAct) [PMID 28877994]; SEPHS1 (IntAct) [PMID 28877994]; SEPTIN2 (IntAct) [PMID 28877994]; SEPTIN7 (IntAct) [PMID 28877994]; SERBP1 (BioGRID) [PMID 28695742]; SERPINH1 (IntAct) [PMID 28877994]; SET (IntAct) [PMID 28877994]; SETD1A (IntAct) [PMID 28877994]; SF1 (IntAct) [PMID 28877994]; SFPQ (IntAct) [PMID 28877994]; SGF29 (IntAct) [PMID 28877994]; SGK3 (IntAct/BioGRID) [PMID 32707033]; SGTA (IntAct) [PMID 28877994]; SH3GL1 (IntAct) [PMID 28877994]; SH3KBP1 (IntAct) [PMID 28877994]; SHKBP1 (IntAct) [PMID 28877994]; SIPA1L3 (IntAct) [PMID 28877994]; SLBP (IntAct) [PMID 28877994]; SLC16A11 (IntAct) [PMID 28666119]; SLK (BioGRID) [PMID 35831314]; SMN1 (IntAct) [PMID 28877994].
PURA interacts with SMN2 (IntAct) [PMID 28877994]; SMTN (IntAct) [PMID 28877994]; SNAI1 (BioGRID) [PMID 29331416]; SNRNP70 (IntAct/BioGRID) [PMID 28877994, 29802200]; SNW1 (IntAct/BioGRID) [PMID 20467437, 28877994]; SNX9 (IntAct) [PMID 28877994]; SORBS1 (IntAct) [PMID 28877994]; SORBS2 (IntAct) [PMID 28877994]; SP1 (BioGRID/HPRD) [PMID 10457364]; SPINT1 (IntAct) [PMID 28877994]; SPTAN1 (IntAct) [PMID 28877994]; SPTBN1 (IntAct) [PMID 28877994]; SQSTM1 (IntAct) [PMID 28877994]; SRC (IntAct) [PMID 28877994]; SRPK2 (IntAct/BioGRID) [PMID 32707033]; SRPK3 (IntAct/BioGRID) [PMID 32707033]; SRRM2 (IntAct) [PMID 28877994]; SRRT (IntAct) [PMID 28877994]; SRSF3 (BioGRID) [PMID 33961781]; SRSF4 (BioGRID) [PMID 33961781]; SRSF5 (BioGRID) [PMID 33961781]; SRSF6 (BioGRID) [PMID 33961781]; SSR1 (IntAct) [PMID 28877994]; STAU1 (HPRD) [PMID 12147688]; STOML2 (IntAct) [PMID 28877994].
PURA interacts with STON2 (IntAct) [PMID 28877994]; SURF2 (BioGRID) [PMID 26186194, 33961781]; SURF6 (BioGRID) [PMID 33961781]; SYK (IntAct/BioGRID) [PMID 32707033]; TAF6 (BioGRID) [PMID 35831314]; TARDBP (BioGRID) [PMID 20020773]; TGM2 (BioGRID) [PMID 35831314]; TMPRSS11B (BioGRID) [PMID 34709727]; TMPRSS4 (BioGRID) [PMID 34709727]; TNIP2 (BioGRID) [PMID 27609421]; TRIM14 (BioGRID) [PMID 29053956]; TRIM31 (BioGRID) [PMID 34650049]; TRIM50 (BioGRID) [PMID 28431233]; TRIM67 (BioGRID) [PMID 36215168]; UBC (BioGRID) [PMID 16196087]; VIM (BioGRID) [PMID 35831314]; WDR46 (BioGRID) [PMID 28514442, 33961781]; WDR76 (BioGRID) [PMID 27248496, 31353912]; YBX1 (BIND/HPRD) [PMID 10082537, 10318844]; YBX2 (BioGRID) [PMID 33961781]; YTHDC1 (BioGRID) [PMID 34048709]; YWHAG (BioGRID) [PMID 35831314]; YWHAH (BioGRID) [PMID 35831314]; ZC3H18 (BioGRID) [PMID 29298432]; ZC3H3 (BioGRID) [PMID 26186194].
PURA interacts with ZCRB1 (IntAct/BioGRID) [PMID 28514442, 33961781]; ZDHHC5 (IntAct) [PMID 31402609]; ZNF263 (BioGRID) [PMID 32051553]; ZNF346 (BioGRID) [PMID 33961781]; ZNF638 (BioGRID) [PMID 22939629]; ZNF668 (BioGRID) [PMID 33961781]; ZNF71 (BioGRID) [PMID 33961781]; ZRANB1 (BioGRID) [PMID 35944360].